Organism: Mus musculus
Source: miEAA, GO Annotations indirect mature

microRNAs (3):
mmu-miR-212-5p, mmu-miR-7a-1-3p, mmu-miR-7a-2-3p

microRNA set: Ras palmitoyltransferase activity (GO:0043849)
